GO0090073 positive regulation of protein homodimerization activity
Mus musculus, miEAA, miRWalk GO mature

microRNAs (4):
- mmu-miR-27b-3p
- mmu-miR-26a-5p
- mmu-miR-223-3p
- mmu-miR-24-3p
